Organism: Candida albicans SC5314
Source: Gene Ontology annotations
Aspect: biological process
Evidence codes: IEA electronic annotation

Genes annotated directly (1):
- CAALFM_C304740CA (DNA topoisomerase 3): acts upstream of or within, IEA

GO term: maintenance of rDNA
Any process involved in sustaining the fidelity and copy number of rDNA repeats.
Identifier: GO:0043007
Synonyms: rDNA maintenance; ribosomal DNA maintenance
Parent terms: is a maintenance of DNA repeat elements
